Organism: Homo sapiens
Source: DisGeNET, all sources
Class: Injury or Poisoning

Score 0.3 or more (62):
AQP9, CD44, CRP, ERCC1, ERCC3, ERCC4, GOLGA4, CXCL2, CXCL3, HSPA1B, ID2, IL1A, IL1B, IL1RN, INPP5A, KCNJ2, KRT10, MT1A, MTHFR, GADD45B, NDUFB8, PNP, NR4A2, PDE4B, PFKFB3,
PTX3, RFX3, RGS1, ATXN7, CCL4, CCL20, SFPQ, SKIL, SOD2, SRP68, SSBP1, TRAPPC10, TNF, TNFAIP6, TP53, UBE2E1, PIAS1, USO1, IER3, USP13, CCRL2, CD83, MINPP1, AKAP9, ZNF267,
N4BP2L2, RUFY3, TNIK, TRA2A, SOX18, ZFAND6, ZNF331, PELI1, AS3MT, TAF1D, MIR145, CCL3L3

Score 0.1 to 0.3 (2):
ALAD GSR

Disease: Arsenic Poisoning
UMLS: C0311375
